Organism: Homo sapiens
Source: miEAA, miRWalk GO mature

microRNAs (67):
hsa-miR-521 hsa-miR-324-3p hsa-let-7a-5p hsa-miR-33a-5p hsa-miR-342-5p hsa-let-7e-5p hsa-miR-1-3p hsa-miR-877-3p hsa-miR-183-5p hsa-miR-26b-5p hsa-miR-155-5p hsa-miR-101-3p hsa-miR-18a-3p hsa-miR-106b-5p hsa-miR-122-5p hsa-miR-378a-3p hsa-miR-744-5p hsa-miR-15a-5p hsa-miR-326 hsa-miR-18a-5p hsa-miR-148b-3p hsa-miR-24-3p hsa-miR-708-5p hsa-miR-335-5p hsa-miR-192-5p
hsa-miR-92b-3p hsa-miR-193b-3p hsa-miR-33b-5p hsa-miR-132-3p hsa-miR-100-5p hsa-miR-345-5p hsa-miR-615-3p hsa-miR-342-3p hsa-miR-30a-5p hsa-miR-19b-3p hsa-miR-484 hsa-miR-222-3p hsa-miR-17-5p hsa-miR-23b-3p hsa-let-7c-5p hsa-miR-196b-5p hsa-miR-181b-5p hsa-miR-324-5p hsa-miR-296-3p hsa-miR-7-5p hsa-miR-21-5p hsa-miR-455-3p hsa-miR-199a-3p hsa-miR-34a-5p hsa-miR-1226-3p
hsa-miR-1301-3p hsa-miR-423-3p hsa-miR-26a-5p hsa-miR-877-5p hsa-miR-16-5p hsa-miR-99a-5p hsa-let-7b-5p hsa-miR-25-3p hsa-miR-1296-5p hsa-miR-215-5p hsa-miR-186-5p hsa-miR-199a-5p hsa-miR-204-5p hsa-miR-124-3p hsa-miR-9-5p hsa-miR-423-5p hsa-miR-98-5p

microRNA set: GO0008094 dna dependent atpase activity
